Organism: Aspergillus nidulans FGSC A4
Source: Gene Ontology annotations
Aspect: molecular function
Evidence codes: IBA biological aspect of ancestor; IEA electronic annotation

Genes annotated directly (2):
- ANIA_07321 (protein hriA): enables, IBA
- cpcC (serine/threonine-protein kinase gcn2): enables, IBA; IEA

GO term: eukaryotic translation initiation factor 2alpha kinase activity
Catalysis of the reaction: ATP + [eukaryotic translation initiation factor 2 alpha subunit] = ADP + [eukaryotic translation initiation factor 2 alpha subunit] phosphate.
Identifier: GO:0004694
Parent terms: is a protein serine/threonine kinase activity
